Organism: Homo sapiens
Source: Enrichr library Rummagene transcription factors
Set type: gene sets mined from supplementary tables of open-access papers
Resource: https://rummagene.com/

Genes (25):
HPS3 TRAM1 CDC27 SPIRE1 MMADHC ERGIC2 AGFG1 MAP4K4 GOLGA7 TARS1 NTRK2 EIF3A HACD3 ELOVL5 TNFSF14 ZC3H15 PRDX3 TMEM182 GDPD1 PRPS1 TCEA1 INSIG2 NUDCD1 IPO7 TYSND1

Gene list: PMC10363146-41598 2023 38681 MOESM1 ESM.pdf-409-TBX22 TBX22
Study: PMC10363146
